Organism: Bos taurus
Source: Gene Ontology annotations
Aspect: biological process
Evidence codes: IBA biological aspect of ancestor; IEA electronic annotation

Genes annotated directly (2):
- PML (PML nuclear body scaffold): involved in, IBA; IEA
- TRIM11 (tripartite motif containing 11): involved in, IBA; IEA

Genes annotated directly: involved in, IEA (10):
MARCHF2 TRIM28 CHMP3 MID2 TRIM17 TRIM32 TRIM35 TRIM15 TRIM8 TRIM26

GO term: suppression of viral release by host
A process in which a host organism stops, prevents or reduces the frequency, rate or extent of the release of a virus with which it is infected, from its cells.
Identifier: GO:0044790
Synonyms: down regulation of release of virus from host; down regulation of viral exit; down regulation of viral release; down regulation of viral release from host cell; down regulation of viral shedding; down-regulation of release of virus from host
Parent terms: is a defense response to virus
